GO term: cholesterol transport
Species: Rattus norvegicus
Database: Gene Ontology annotations
Description: The directed movement of cholesterol, cholest-5-en-3-beta-ol, into, out of or within a cell, or between cells, by means of some agent such as a transporter or pore.
Identifier: GO:0030301
Parent terms: is a sterol transport
Child terms with annotated genes: cholesterol transport involved in cholesterol storage (1); intracellular cholesterol transport (33); cholesterol efflux (34); reverse cholesterol transport (13); cholesterol import (10)
Aspect: biological process
Evidence codes: IBA biological aspect of ancestor; IDA direct assay; IEA electronic annotation; IMP mutant phenotype; ISO sequence orthology; NAS non-traceable author statement; TAS traceable author statement

Genes annotated directly (8):
- Abca1 (ATP binding cassette subfamily A member 1): involved in, IDA PMID:12909583; IMP PMID:14993246
- Abcg1 (ATP binding cassette subfamily G member 1): acts upstream of or within, ISO | involved in, TAS PMID:11590207
- Apoa1 (apolipoprotein A1): acts upstream of or within, ISO | involved in, IDA PMID:11773045; IDA PMID:1537840; IEA
- Apoa2 (apolipoprotein A2): involved in, IDA PMID:1537840; IBA
- Apob (apolipoprotein B): acts upstream of or within, ISO | involved in, IBA; ISO
- Ldlr (low density lipoprotein receptor): acts upstream of or within, ISO | involved in, ISO
- Npc1 (NPC intracellular cholesterol transporter 1): acts upstream of or within, ISO | involved in, IEA; ISO
- Pdzk1 (PDZ domain containing 1): involved in, NAS PMID:10829064

Genes annotated directly: involved in, IEA; ISO (4):
- Npc1l1 (NPC1 like intracellular cholesterol transporter 1)
- Npc2 (NPC intracellular cholesterol transporter 2)
- Vapb (VAMP associated protein B and C)
- Osbpl2 (oxysterol binding protein-like 2)

Genes annotated directly: acts upstream of or within, ISO (7):
Arv1, Cftr, Lcat, Lipa, Lipc, Scarb1, Vps4b

Genes annotated directly: involved in, ISO (7):
- Abca8 (ATP binding cassette subfamily A member 8)
- Cd36 (CD36 molecule)
- Cd36l1 (CD36 molecule like 1)
- LOC134486712 (platelet glycoprotein 4-like)
- Msr1 (macrophage scavenger receptor 1)
- Stard3 (StAR-related lipid transfer domain containing 3)
- Vapa (VAMP associated protein A)

Shown not to apply (1):
- Gpihbp1 (glycosylphosphatidylinositol anchored high density lipoprotein binding protein 1): acts upstream of or within, ISO

Further genes annotated to more specific terms (53):
- Abca7 (ATP binding cassette subfamily A member 7)
- Apoc2 (apolipoprotein C2)
- Vps53 (VPS53 subunit of GARP complex)
- Apoe (apolipoprotein E)
- Dctn1 (dynactin subunit 1)
- Osbpl1a (oxysterol binding protein-like 1A)
- Rab7a (RAB7A, member RAS oncogene family)
- Gramd1a (GRAM domain containing 1A)
- Osbp (oxysterol binding protein)
- Relch (RAB11 binding and LisH domain, coiled-coil and HEAT repeat containing)
- Gramd1b (GRAM domain containing 1B)
- Abca5 (ATP binding cassette subfamily A member 5)
- Tspo2 (translocator protein 2)
- Scp2 (sterol carrier protein 2)
- Fabp1 (fatty acid binding protein 1)
- Ldlrap1 (low density lipoprotein receptor adaptor protein 1)
- Vps4a (vacuolar protein sorting 4 homolog A)
- Spg11 (SPG11 vesicle trafficking associated, spatacsin)
- Soat1 (sterol O-acyltransferase 1)
- Abcg4 (ATP binding cassette subfamily G member 4)
- Tsku (tsukushi, small leucine rich proteoglycan)
- Lrp6 (LDL receptor related protein 6)
- Apoc3 (apolipoprotein C3)
- Syt7 (synaptotagmin 7)
- Abcg8 (ATP binding cassette subfamily G member 8)
- Rilp (Rab interacting lysosomal protein)
- Cav1 (caveolin 1)
- Stard5 (StAR-related lipid transfer domain containing 5)
- Ces1d (carboxylesterase 1D)
- Apoa5 (apolipoprotein A5)
- Gramd1c (GRAM domain containing 1C)
- Card6 (caspase recruitment domain family, member 6)
- Vps54 (VPS54 subunit of GARP complex)
- Stx12 (syntaxin 12)
- Tpcn2 (two pore segment channel 2)
- Star (steroidogenic acute regulatory protein)
- Apoc1 (apolipoprotein C1)
- Soat2 (sterol O-acyltransferase 2)
- Vps51 (VPS51 subunit of GARP complex)
- Hnf1a (HNF1 homeobox A)
- Vps52 (VPS52 subunit of GARP complex)
- Arl8b (ARF like GTPase 8B)
- Apoa4 (apolipoprotein A4)
- Rab11a (RAB11a, member RAS oncogene family)
- Stard4 (StAR-related lipid transfer domain containing 4)
- Pip4k2a (phosphatidylinositol-5-phosphate 4-kinase type 2 alpha)
- Apof (apolipoprotein F)
- Serac1 (serine active site containing 1)
- Lipg (lipase G, endothelial type)
- Comt (catechol-O-methyltransferase)
- Snord60 (small nucleolar RNA, C/D box 60)
- Abcg5 (ATP binding cassette subfamily G member 5)
- Apom (apolipoprotein M)
